Organism: Homo sapiens
Source: ChEA3 tissue library, cervix
Content: genes co-expressed with the factor in samples of this tissue

Co-expressed genes (300):
TBC1D10B, AKT2, PPM1F, BCAS3, OGFOD3, ADGB, PLEKHM1P1, GNRHR2, DMWD, DMBX1, AC004076.7, GPR4, BEST3, UGT1A1, TBXA2R, P2RX2, CLN8, TRAPPC12, RBM14-RBM4, GREB1, AC138517.6, SRP72P2, UBAP1L, LRRTM4, COL28A1,
TEKT3, SCAMP4, NRROS, LLNLF-173C4.1, WFDC11, SLC35E1, RP11-153M7.3, SNX18P12, CCDC144NL, SULT2B1, RGS11, UPK3B, SUCLG2P4, CACNG4, CTD-2349B8.1, PRORY, GLYATL2, HAVCR1, NOXO1, LGALS14, HERC2P5, HERC2P8, HOXC5, GOLGA2P9, SLC39A5,
KANK3, RAMP3, RP11-417N10.5, EPHA10, POU5F1B, CCDC60, FAM197Y2, MYH13, KRTAP5-4, TUBA5P, HNRNPABP1, MYH4, MCHR2, RASL10A, AC068044.1, NOTO, CH17-125A10.1, IQCN, ZIC4, SNX18P14, SPTSSB, LRRC43, OR7E21P, KRT8P24, GRAMD4P3,
NRL, KRT18P51, ABCC13, KNG1, UGT2A1, AC126365.1, RAC1P4, CALM2P2, RP1-140J1.4, RBMXP2, TMC1, FANCD2OS, CLN3, DNM1P46, ATP12A, PCDHB16, HNRNPA1P43, IDH2, CXCR5, DMGDH, MAU2, LRRC37A5P, PTPN7, RP11-262D11.2, PPIAP13,
TAF8, GSG1, EXD1, FBXL18, MLXIP, MBD5, GDF5-AS1, HTN1, LRMDA, PERM1, PPM1D, TBC1D22A, INSL3, CTC-429P9.4, GFRAL, MGRN1, C19orf47, FAM180A, TADA2B, RP11-542C16.2, BHMT, ZFP2, OPA3, C4orf36, TTLL10,
ATP9B, LIPE, BRF1, PPP1R13B, PARP15, TFF1, GP2, SNX29P2, GFRA1, CATSPER2, RP11-756P10.3, CLCN3P1, PMCHL2, AL354828.2, ORAI2, RP11-455G16.1, PYROXD2, TRUB2, DCC, BDKRB1, CPAMD8, CYCSP35, ZER1, DBF4B, EXTL3,
POLN, CASP2, RDH13, SLC27A5, GET4, RPH3A, IL17RE, PDE1B, RP11-805F19.4, TMEM127, FTH1P2, EEF1A1P5, IDI2, SUN3, CCDC125, ILKAP, HID1, EXD3, KCNH6, RPL12P42, PCP4, ABCC9, TRIM61, CHST12, TKFC,
MARCHF9, ALDH5A1, LRCH3, SERTAD3, BCAS4, SHISA9, PLA2G4D, TBX2, ABHD14A, NEDD4, RP11-74M13.4, KRT8P11, GNGT1, RELN, TMEM80, PLPPR3, EPS15L1, C10orf67, KCNAB3, ZFYVE26, AC145141.1, SKA2P1, WDR13, ZNF250, RPSAP46,
AC098614.2, ENDOV, KATNIP, AIRIM, LTB4R2, DSCAM, RABEP2, TLR7, SLC37A1, ZNF492, PLCD3, MAGEB10, ZNF83, TMEM86A, UPK3BL1, RILPL1, RP11-457M11.6, NBEAP1, ZDHHC15, QPCTL, PCSK2, ASB3, PPP1R14BP2, CELP, COL9A1,
RPS11P6, LCN12, SMIM22, CD6, P3H1, RP11-553P9.1, POMT2, SLC19A3, EMC3-AS1, C17orf67, PDE6A, ALOX12P2, CYB561A3, CTB-50L17.14, PAM16, FKRP, LAMB4, SSTR2, KRT8P18, RP11-302B13.1, ZNF8, CHRNA3, SLC36A2, NCKAP5L, C19orf48P,
TRPV1, AC074019.2, SMARCC2, FUT2, CNKSR3, ZNF670-ZNF695, LRWD1, PLPP2, RP4-673D20.3, RP11-648O15.1, SLFN12L, ZNF875, AC092933.4, SLC30A8, ACSBG1, TSPAN19, ZBTB7A, RPL21P122, CACNB3, ILDR1, TFDP2, ZNF101, RNF31, MOSPD3, SHFL,
PLEKHB1, ZNF574, SRCAP, TMC5, SLC35E2A, AC027612.3, CCDC157, TBC1D9B, CEP104, SLC35H1, CA5A, KCNMB2, NLGN4Y, FREM2, CLCN2, CFAP54, NPAP1P2, GMIP, NIBAN3, GFOD2, FAAP20, CRIPTO, C2, RNF223, SEC14L6

Transcription factor: MECP2 (methyl-CpG binding protein 2)
